Signature: Lung_Chitale09_217genes
Species: Homo sapiens
Database: GeneSigDB
Description: Supplementary Table 5a. Expression profiles of EGFR 
Tissue: Lung
Study organism: Human
Platform: affy_U133A
Source paper: PMID 19525976, SuppTable5a1

Genes (181):
EGFR, ETV5, ZCCHC2, MEAF6, SLC67A1, HLA-DRB1, PIGQ, RUSF1, GTF2E2, CDH1, HMGN2, HLA-DRB4, HSPB1, RHOQ, TNFRSF10B, ADCY9, KRABD4, APLP2, SLC29A1, AHDC1, GFOD3P, ATP9A, ELN, DUSP4, PPIE,
NSUN5, WLS, CREBBP, WASHC4, DDAH1, ROGDI, ASAP3, NAA60, PRDM4, IGSF3, KAT8, SEZ6L2, IRS2, RAD51B, AGPAT5, LYPLA2, NFYC, DPY19L1, ENTPD4, HMOX2, SDC1, KYNU, PPFIBP2, LRRC41, ORC2,
EFHC2, SIK1, NBPF3, PNMA8A, COL21A1, RERE, ITGB1, SARM1, CTF1, MBD2, UPK3A, CHMP7, NUDC, PPP2R2A, PARK7, ERLIN1, SNORD58C, MUC4, RNF40, PDE4D, PDK2, MMP15, VWA1, CLN8, DIRAS3,
ZBTB48, CA10, PHLDB1, SLC52A1, DCTN6, RAB11FIP3, IDS, RPS6KA1, HOXD1, UBN1, THRA, LTBP3, FGGY, RFK, MTPAP, B4GALT7, AUTS2, DDX21, RHCE, MRM2, CTNNBIP1, LEFTY2, UBXN8, PDSS1, WRN,
TDG, H2AZ2, WDTC1, GGT1, GCH1, LYRM1, GTF2I, SF3A3, LTBP2, GGTLC1, OBSCN, EFCAB14, HMGCL, THUMPD1, RPLP0, FOXJ1, LRRC31, ROR1, NUDCD3, HMOX1, SLC2A4RG, KCNK5, TBL3, LDLRAP1, SIRT3,
TRAPPC3, ERI3, PTCD3, LDAF1, TMEM243, STK24, LMF1, BLVRA, PUM3, MAP3K13, HLA-DRB6, PTK7, KIF5B, MEMO1, AC040173.1, RPA2, HIP1, MPZL2, SFRP4, CXCL5, UBE2D4, HLA-DMA, AGFG1, LSM1, SPATA6,
FUCA1, PEX10, UROD, ANKRD13C-DT, OGDH, IFT140, GALNT10, KCTD9, PGRMC1, LRRC47, HLA-DRB5, LGALS3BP, DGCR6L, PDXDC1, ATP6V0A1, LDOC1, TXNRD1, KIAA0319L, ZNF688, ANKMY2, SGF29, RC3H2, SNORD36A, FZD1, CAMTA1,
CD74, HMGN2P3, LEPROTL1, ID1, SDF4, C1orf174
